# action potential

Organism: Xenopus tropicalis
Source: Gene Ontology annotations
Aspect: biological process
Evidence codes: IBA biological aspect of ancestor

A process in which membrane potential cycles through a depolarizing spike, triggered in response to depolarization above some threshold, followed by repolarization. This cycle is driven by the flow of ions through various voltage gated channels with different thresholds and ion specificities.

Genes annotated directly: involved in, IBA (32):
- gna11 (guanine nucleotide binding protein (G protein), alpha 11 (Gq class))
- gna14 (guanine nucleotide binding protein (G protein), alpha 14)
- gna15 (guanine nucleotide binding protein (G protein), alpha 15 (Gq class))
- kcna1 (potassium channel, voltage gated shaker related subfamily A, member 1)
- kcna10 (potassium channel, voltage gated shaker related subfamily A, member 10)
- kcna2 (potassium channel, voltage gated shaker related subfamily A, member 2)
- kcna3 (potassium channel, voltage gated shaker related subfamily A, member 3)
- kcna4 (potassium voltage-gated channel subfamily A member 4)
- kcna5 (potassium channel, voltage gated shaker related subfamily A, member 5)
- kcna6 (potassium channel, voltage gated shaker related subfamily A, member 6)
- kcna7 (potassium channel, voltage gated shaker related subfamily A, member 7)
- kcnb1 (potassium channel, voltage gated Shab related subfamily B, member 1)
- kcnb2 (potassium channel, voltage gated Shab related subfamily B, member 2)
- kcnc1 (potassium channel, voltage gated Shaw related subfamily C, member 1)
- kcnc2 (potassium channel, voltage gated Shaw related subfamily C, member 2)
- kcnc4 (potassium channel, voltage gated Shaw related subfamily C, member 4)
- kcnd1 (potassium channel, voltage gated Shal related subfamily D, member 1)
- kcnd2 (potassium channel, voltage gated Shal related subfamily D, member 2)
- kcnd3 (potassium channel, voltage gated Shal related subfamily D, member 3)
- kcnf1 (potassium channel, voltage gated modifier subfamily F, member 1)
- kcng1 (potassium channel, voltage gated modifier subfamily G, member 1)
- kcng2 (potassium channel, voltage gated modifier subfamily G, member 2)
- kcng3 (potassium channel, voltage gated modifier subfamily G, member 3)
- kcng4 (potassium channel, voltage gated modifier subfamily G, member 4)
- kcns1 (potassium voltage-gated channel, modifier subfamily S, member 1)
- kcns2 (potassium voltage-gated channel modifier subfamily S member 2)
- kcns3 (potassium voltage-gated channel, modifier subfamily S, member 3)
- kcnv1 (potassium channel, voltage gated modifier subfamily V, member 1)
- kcnv2 (potassium channel, voltage gated modifier subfamily V, member 2)
- LOC100494007 (potassium voltage-gated channel subfamily V member 2)
- LOC100495031 (two pore calcium channel protein 1)
- LOC100497714 (potassium voltage-gated channel subfamily C member 1)

Further genes annotated to more specific terms (25):
kcne1 LOC100496654 snta1 scn4a kcnh6 scn1a kcnmb1 cacna1a scn8a scn1b scn5a cacna1c cacna1s cacna1e scn4b scn3a scn3b cacna1f kcnmb2 scn2a cacna1b kcnh2 kcnmb4 scn2b kcnmb3

Identifier: GO:0001508
Parent terms: is a regulation of membrane potential
Child terms with annotated genes: neuronal action potential (4); cardiac muscle cell action potential (15); membrane depolarization during action potential (11); membrane repolarization during action potential (3)
